# GOBP_SEROTONIN_METABOLIC_PROCESS

Organism: Mus musculus
Source: MSigDB 2026.2.Mm, GO biological process

serotonin metabolic process

Members (19):
Cyp2d22, Mdga1, Atp7a, Gch1, Aldh9a1, Btbd9, Pde1b, Grin2a, Tph2, Spr, Tph1, Maob, Htr1a, Cyp2d26, Atp2b2, Ddc, Fev, Maoa, Rnf180

Exact source: GO:0042428
